Organism: Saccharomyces cerevisiae S288C
Source: Saccharomyces Genome Database phenotype annotations

Genes whose perturbation gives this phenotype (2):
- SDH4 (succinate dehydrogenase membrane anchor subunit SDH4): reduction of function, classical genetics PMID:26008905
- RSF1 (Rsf1p): null, classical genetics PMID:12734673

Phenotype: respiratory growth: normal (ethanol)
Parent terms: is a respiratory growth: normal
